# increased heart left ventricle anterior wall thickness

Organism: Rattus norvegicus
Source: Rat Genome Database, Mammalian Phenotype annotations

increase in the depth of the cardiac wall on the anterior side of the heart left ventricle

Genes whose perturbation gives this phenotype (1):
- Lepr (leptin receptor): PMID:32710530

Identifier: MP:0021162
Synonyms: thick left ventricular anterior wall
Parent terms: is a increased heart left ventricle wall thickness
